GO term: ventral spinal cord interneuron fate commitment
Species: Danio rerio
Database: Gene Ontology annotations
Description: The process in which the developmental fate of a cell becomes restricted such that it will develop into a ventral spinal cord interneuron. Ventral spinal cord interneurons are cells located in the ventral portion of the spinal cord that transmit signals between sensory and motor neurons and are required for reflexive responses.
Identifier: GO:0060579
Parent terms: is a neuron fate commitment; is a cell fate commitment involved in pattern specification; part of spinal cord dorsal/ventral patterning; part of ventral spinal cord interneuron differentiation
Child terms with annotated genes: ventral spinal cord interneuron specification (6)
Aspect: biological process
Evidence codes: ISS sequence or structural similarity

Genes annotated directly (1):
- foxn4 (forkhead box N4): involved in, ISS

Further genes annotated to more specific terms (6):
- evx1 (even-skipped homeobox 1)
- gli1 (GLI family zinc finger 1)
- lhx3 (LIM homeobox 3)
- lhx4 (LIM homeobox 4)
- mib1 (MIB E3 ubiquitin protein ligase 1)
- prdm12b (PR domain containing 12b)
